# nifedipine

Organism: Homo sapiens
Source: DSigDB
Evidence: PubChem bioassay activity

Targets (39):
- ABHD5 (abhydrolase domain containing 5, lysophosphatidic acid acyltransferase): IC50 7.133 uM; IC50 9.619 uM
- AHR (aryl hydrocarbon receptor): AhR Potency (uM) 3.0669 uM; AhR Potency (uM) 9.80846 uM
- ALDH1A1 (aldehyde dehydrogenase 1 family member A1): Potency 8.9125 uM; Potency 15.8489 uM
- AR (androgen receptor): Potency 54.5381 uM; Potency 55.0284 uM
- ATAD5 (ATPase family AAA domain containing 5): Potency 10.3225 uM; Potency 18.3489 uM
- ATXN2 (ataxin 2): Potency 11.2202 uM; Potency 28.1838 uM
- BAZ2B (bromodomain adjacent to zinc finger domain 2B): Potency 39.8107 uM
- CACNA1B (calcium voltage-gated channel subunit alpha1 B): IC50 1.12 uM; IC50 10.1 uM
- CBX1 (chromobox 1): Potency 35.4813 uM
- CYP19A1 (cytochrome P450 family 19 subfamily A member 1): Potency 68.6594 uM
- CYP1A2 (cytochrome P450 family 1 subfamily A member 2)
- CYP2C19 (cytochrome P450 family 2 subfamily C member 19): Potency 15.8489 uM
- CYP3A4 (cytochrome P450 family 3 subfamily A member 4): Potency 10.0 uM; Potency 12.5893 uM
- DRD1 (dopamine receptor D1): Potency 2.5928 uM
- DRD3 (dopamine receptor D3)
- EHMT2 (euchromatic histone lysine methyltransferase 2): Potency 2.9935 uM; Potency 4.4668 uM; Potency 11.2202 uM; Potency 14.1254 uM
- GAPDH (glyceraldehyde-3-phosphate dehydrogenase)
- GMNN (geminin DNA replication inhibitor): Potency 12.5893 uM
- HIF1A (hypoxia inducible factor 1 subunit alpha): Potency 0.5012 uM; Potency 1.0 uM
- HPGD (15-hydroxyprostaglandin dehydrogenase): Potency 11.2202 uM
- KCNJ1 (potassium inwardly rectifying channel subfamily J member 1)
- MAPK1 (mitogen-activated protein kinase 1): Potency 25.1189 uM
- MAPT (microtubule associated protein tau): Potency 3.5481 uM; Potency 3.9811 uM; Potency 4.4668 uM; Potency 7.9433 uM
- MDM2 (MDM2 proto-oncogene)
- MDM4 (MDM4 regulator of p53)
- MPHOSPH8 (M-phase phosphoprotein 8): Potency 39.8107 uM
- MPI (mannose phosphate isomerase)
- NFE2L2 (NFE2 like bZIP transcription factor 2): Potency 12.9953 uM
- NFKB1 (nuclear factor kappa B subunit 1): Potency 11.2202 uM
- NR1H4 (nuclear receptor subfamily 1 group H member 4)
- NR1I2 (nuclear receptor subfamily 1 group I member 2)
- NR3C1 (nuclear receptor subfamily 3 group C member 1): Potency 10.6822 uM; Potency 27.5795 uM; Potency 31.6228 uM
- PLIN1 (perilipin 1): IC50 9.619 uM
- PLIN5 (perilipin 5): IC50 7.133 uM
- PRKN (parkin RBR E3 ubiquitin protein ligase): Potency 23.1093 uM
- RGS4 (regulator of G protein signaling 4): Potency 2.1192 uM
- SLC12A5 (solute carrier family 12 member 5)
- TDP1 (tyrosyl-DNA phosphodiesterase 1): Potency 2.5929 uM; Potency 5.1735 uM; Potency 7.0795 uM; Potency 9.2 uM
- VDR (vitamin D receptor): Potency 3.1623 uM; Potency 3.5481 uM; Potency 3.9811 uM; Potency 5.6234 uM
